# hsa-miR-450a

Organism: Homo sapiens
Source: Harmonizome dataset TargetScan Predicted Nonconserved microRNA Targets
Set type: microRNA
Association: target gene-microRNA associations predicted using nonconserved miRNA seed sequences
Measurement: association by computational motif search

Genes (48):
- ALKAL2 (ALK and LTK ligand 2)
- ZNF625 (zinc finger protein 625)
- TIMMDC1 (translocase of inner mitochondrial membrane domain containing 1)
- HS6ST1 (heparan sulfate 6-O-sulfotransferase 1)
- ARHGAP10 (Rho GTPase activating protein 10)
- PLPPR4 (phospholipid phosphatase related 4)
- PCDHGB7 (protocadherin gamma subfamily B, 7)
- RIIAD1 (regulatory subunit of type II PKA R-subunit domain containing 1)
- MCPH1 (microcephalin 1)
- ARSK (arylsulfatase family member K)
- TNRC6C (trinucleotide repeat containing adaptor 6C)
- FAM32A (family with sequence similarity 32 member A)
- IL16 (interleukin 16)
- TMX3 (thioredoxin related transmembrane protein 3)
- ZFP28 (ZFP28 zinc finger protein)
- FBXW2 (F-box and WD repeat domain containing 2)
- FOXP2 (forkhead box P2)
- RELCH (RAB11 binding and LisH domain, coiled-coil and HEAT repeat containing)
- ASB15 (ankyrin repeat and SOCS box containing 15)
- PLXNA2 (plexin A2)
- ZNF365 (zinc finger protein 365)
- PHLDB2 (pleckstrin homology like domain family B member 2)
- BMF (Bcl2 modifying factor)
- CEP350 (centrosomal protein 350)
- MAP3K13 (mitogen-activated protein kinase kinase kinase 13)
- COL14A1 (collagen type XIV alpha 1 chain)
- LHX1 (LIM homeobox 1)
- TTN (titin)
- ELOVL6 (ELOVL fatty acid elongase 6)
- HEPH (hephaestin)
- PRF1 (perforin 1)
- PDLIM4 (PDZ and LIM domain 4)
- ERAP1 (endoplasmic reticulum aminopeptidase 1)
- BZW2 (basic leucine zipper and W2 domains 2)
- CDS1 (CDP-diacylglycerol synthase 1)
- BIVM-ERCC5 (BIVM-ERCC5 readthrough)
- RS1 (retinoschisin 1)
- ERCC5 (ERCC excision repair 5, endonuclease)
- TAP2 (transporter 2, ATP binding cassette subfamily B member)
- VAT1L (vesicle amine transport 1 like)
- EVC2 (EvC ciliary complex subunit 2)
- CCT6A (chaperonin containing TCP1 subunit 6A)
- APLP2 (amyloid beta precursor like protein 2)
- TIPRL (TOR signaling pathway regulator)
- RAD51AP1 (RAD51 associated protein 1)
- SNX32 (sorting nexin 32)
- GAREM1 (GRB2 associated regulator of MAPK1 subtype 1)
- SLC35F1 (solute carrier family 35 member F1)

Link: http://www.targetscan.org/cgi-bin/targetscan/vert_70/targetscan.cgi?mirg=hsa-miR-450a
